GO term: chylomicron
Species: Danio rerio
Database: Gene Ontology annotations
Description: A large lipoprotein particle (diameter 75-1200 nm) composed of a central core of triglycerides and cholesterol surrounded by a protein-phospholipid coating. The proteins include one molecule of apolipoprotein B-48 and may include a variety of apolipoproteins, including APOAs, APOCs and APOE. Chylomicrons are found in blood or lymph and carry lipids from the intestines into other body tissues.
Identifier: GO:0042627
Parent terms: is a plasma lipoprotein particle
Child terms with annotated genes: mature chylomicron (3)
Aspect: cellular component
Evidence codes: IBA biological aspect of ancestor; IEA electronic annotation

Genes annotated directly (1):
- apoc2 (apolipoprotein C2): part of, IEA; IBA

Genes annotated directly: part of, IBA (4):
apoa1a, apoa1b, apoeb, zgc:162608

Further genes annotated to more specific terms (3):
apoba, apobb.1, apobb.2
